peptidyl-proline dioxygenase activity
Sus scrofa, Gene Ontology annotations

Catalysis of the reaction: peptidyl L-proline + 2-oxoglutarate + O2 = peptidyl hydroxy-L-proline + succinate + CO2.

Identifier: GO:0031543
Parent terms: is a 2-oxoglutarate-dependent dioxygenase activity; is a catalytic activity, acting on a protein
Child terms with annotated genes: procollagen-proline dioxygenase activity (7); peptidyl-proline 3-dioxygenase activity (4); peptidyl-proline 4-dioxygenase activity (8)
Aspect: molecular function
Evidence codes: IBA biological aspect of ancestor; IEA electronic annotation

Genes annotated directly (1):
- OGFOD1 (2-oxoglutarate and iron dependent oxygenase domain containing 1): enables, IBA; IEA

Further genes annotated to more specific terms (11):
- EGLN1 (egl-9 family hypoxia inducible factor 1)
- EGLN3 (egl-9 family hypoxia inducible factor 3)
- P3H1 (prolyl 3-hydroxylase 1)
- P3H2 (prolyl 3-hydroxylase 2)
- P3H3 (prolyl 3-hydroxylase 3)
- P4HA1 (prolyl 4-hydroxylase subunit alpha 1)
- P4HA2 (prolyl 4-hydroxylase subunit alpha 2)
- P4HA3 (prolyl 4-hydroxylase subunit alpha 3)
- P4HB (prolyl 4-hydroxylase subunit beta)
- P4HTM (prolyl 4-hydroxylase, transmembrane)
- RAB4B (RAB4B, member RAS oncogene family)
